Organism: Mus musculus
Source: Alliance of Genome Resources disease annotations
Evidence codes: IEA electronic annotation

Associated genes (1):
- Traf3 (TNF receptor-associated factor 3): implicated via orthology, IEA based on TRAF3 (Hsa)

Disease: immunodeficiency 132A
A primary immunodeficiency disease that is characterized by increased susceptibility to infection with certain pathogens and that has material basis in heterozygous dominant-negative mutation in the TRAF3 gene on chromosome 14q32.
Identifier: DOID:0061101
Synonyms: Herpes Simplex Encephalitis 3; IIAE5; IMD132A; TRAF3 HAPLOINSUFFICIENCY
Parent terms: is a autosomal dominant disease; is a primary immunodeficiency disease; is a Herpes Simplex Encephalitis
